Set: Ganglioside GT1b (d18:1/25:0)
Species: Homo sapiens
Database: Harmonizome dataset HMDB Metabolites of Enzymes
Link: http://www.hmdb.ca/metabolites/HMDB11989
Set type: metabolite
Association: protein-metabolite associations by manual literature curation
Measurement: association by literature curation

Genes (39):
- B3GALT5 (beta-1,3-galactosyltransferase 5)
- B3GNT5 (UDP-GlcNAc:betaGal beta-1,3-N-acetylglucosaminyltransferase 5)
- CD1A (CD1a molecule)
- CD1B (CD1b molecule)
- CD1C (CD1c molecule)
- CD1D (CD1d molecule)
- CD1E (CD1e molecule)
- CPTP (ceramide-1-phosphate transfer protein)
- GBA2 (glucosylceramidase beta 2)
- GBGT1 (globoside alpha-1,3-N-acetylgalactosaminyltransferase 1 (FORS blood group))
- GLTP (glycolipid transfer protein)
- GLTPD2 (glycolipid transfer protein domain containing 2)
- GM2A (ganglioside GM2 activator)
- GPAA1 (glycosylphosphatidylinositol anchor attachment 1)
- LBP (lipopolysaccharide binding protein)
- NPC2 (NPC intracellular cholesterol transporter 2)
- PIGA (phosphatidylinositol glycan anchor biosynthesis class A)
- PIGB (phosphatidylinositol glycan anchor biosynthesis class B)
- PIGC (phosphatidylinositol glycan anchor biosynthesis class C)
- PIGF (phosphatidylinositol glycan anchor biosynthesis class F)
- PIGG (phosphatidylinositol glycan anchor biosynthesis class G (EMM blood group))
- PIGH (phosphatidylinositol glycan anchor biosynthesis class H)
- PIGK (phosphatidylinositol glycan anchor biosynthesis class K)
- PIGL (phosphatidylinositol glycan anchor biosynthesis class L)
- PIGM (phosphatidylinositol glycan anchor biosynthesis class M)
- PIGN (phosphatidylinositol glycan anchor biosynthesis class N)
- PIGO (phosphatidylinositol glycan anchor biosynthesis class O)
- PIGP (phosphatidylinositol glycan anchor biosynthesis class P)
- PIGQ (phosphatidylinositol glycan anchor biosynthesis class Q)
- PIGS (phosphatidylinositol glycan anchor biosynthesis class S)
- PIGT (phosphatidylinositol glycan anchor biosynthesis class T)
- PIGU (phosphatidylinositol glycan anchor biosynthesis class U)
- PIGV (phosphatidylinositol glycan anchor biosynthesis class V)
- PIGW (phosphatidylinositol glycan anchor biosynthesis class W)
- PIGX (phosphatidylinositol glycan anchor biosynthesis class X)
- PIGY (phosphatidylinositol glycan anchor biosynthesis class Y)
- PIGZ (phosphatidylinositol glycan anchor biosynthesis class Z (Gwada blood group))
- PLEKHA8 (pleckstrin homology domain containing A8)
- PLEKHA8P1 (pleckstrin homology domain containing A8 pseudogene 1)
